# H1FX

Organism: Homo sapiens
Source: Harmonizome dataset Pathway Commons Protein-Protein Interactions
Set type: interacting protein
Association: protein-protein associations from low-throughput or high-throughput protein-protein interaction data
Measurement: association by data aggregation

H1 histone family, member X. Histones are basic nuclear proteins that are responsible for the nucleosome structure of the chromosomal fiber in eukaryotes. Nucleosomes consist of approximately 146 bp of DNA wrapped around a histone octamer composed of pairs of each of the four core histones (H2A, H2B, H3, and H4). The chromatin fiber is further compacted through the interaction of a linker histone, H1, with the DNA between the nucleosomes to form higher order chromatin structures. This gene encodes a member of the histone H1 family. [provided by RefSeq, Jul 2008] (NCBI Entrez Gene Database, 8971)

Genes (1767):
AAK1 AAMP AARD AARS1 ABCF1 ABT1 ACACA ACADM ACAT1 ACIN1 ACLY ACOT9 ACOX1 ACP1 ACSM3 ACTA1 ACTA2 ACTB ACTBL2 ACTC1 ACTG2 ACTN1 ACTN4 ACTR2 ACTR3
ADAMTSL4 ADAR ADD3 ADNP AFDN AGBL1 AGFG1 AGL AGO1 AGO2 AGPS AHCY AHDC1 AHNAK AHSA1 AIFM1 AIMP1 AIMP2 AK2 AKAP1 AKAP8 AKAP8L AKR7A2 ALB ALDH18A1
ALDH2 ALDH3A2 ALDH9A1 ALDOA ALDOC ALKBH2 ALYREF AMPD1 ANK2 ANKFY1 ANKHD1 ANKRD17 ANO5 ANP32B ANXA1 ANXA2 ANXA4 ANXA7 AP1B1 AP2A1 AP2A2 AP2B1 AP2M1 AP2S1 AP3B2
AP3D1 APEH API5 APLP1 APOB APOBEC3B APOBEC3C APOE APRT APTX AQR ARCN1 ARF1 ARG1 ARHGAP17 ARHGAP21 ARHGAP32 ARHGEF11 ARHGEF12 ARHGEF6 ARID3A ARID3B ARL2 ARMC8 ARPC3
ARPC4 ARPC5 ARPC5L ARR3 ARRB1 ARRB2 ASCC3 ASF1A ASNS ASPH ATAD2 ATAD3A ATF2 ATG16L1 ATG2B ATG3 ATG4B ATG7 ATIC ATP1A2 ATP2A2 ATP2A3 ATP2B4 ATP5F1A ATP5F1B
ATP5F1C ATP5F1D ATP5ME ATP5MG ATP5PB ATP5PD ATP5PO ATP6V1G2 ATXN2L AUH AZGP1 AZU1 BACH2 BAG2 BAG4 BAIAP2 BANF1 BAZ1B BCAS2 BCKDHA BCL2L2-PABPN1 BCLAF1 BDH1 BLVRB BMI1
BMS1 BOLA2 BPTF BRIX1 BRWD1 BSN BUB3 BUD23 BUD31 BYSL C18orf32 C19orf53 C1QBP C8orf33 CAD CALD1 CALM1 CALML5 CALR CALU CAMK2D CAMK2G CAMSAP3 CAND1 CANX
CAPN1 CAPNS1 CAPRIN1 CAPZA1 CAPZA2 CAPZB CARM1 CAT CAVIN1 CAVIN3 CBL CBR3 CBS CBX3 CBX6 CCAR1 CCDC59 CCDC86 CCDC88C CCT2 CCT3 CCT4 CCT5 CCT6A CCT7
CCT8 CD2AP CDC42 CDC5L CDH1 CDK1 CDK13 CDK2AP1 CDK3 CDK4 CDK7 CDKN2AIP CDSN CEBPZ CELF1 CELF2 CENPF CENPV CEP135 CEP250 CEP350 CFL1 CGGBP1 CHAF1A CHCHD1
CHCHD3 CHD3 CHD4 CHERP CHLSN CHMP2A CHMP4B CHTF18 CHTOP CHUK CIRBP CKAP4 CKAP5 CKB CLIC1 CLNS1A CLPB CLPX CLTA CLTB CLTC CLTCL1 CMAS CMSS1 CNBP
CNN3 CNOT1 CNP COA5 COA6 COASY COL17A1 COLGALT1 COPA COPRS CORO1C COXFA4 CPNE1 CPNE8 CPSF1 CPSF2 CPSF6 CPSF7 CPT1A CRCP CRKL CRYBG1 CSDE1 CSE1L CSN2
CSNK1A1L CSNK2A1 CSNK2B CSTA CSTB CSTF1 CSTF2 CSTF3 CTCF CTNNA1 CTNNA2 CTNNB1 CTNND1 CTPS1 CTSA CTSD CTSG CTSH CTTN CUL1 CUL3 CUL5 CWF19L1 CYCS CYP2C8
CYP4Z2P DACT1 DAP3 DARS1 DARS2 DAZAP1 DBN1 DBR1 DCAF12L2 DCD DCXR DDB1 DDB2 DDOST DDRGK1 DDX1 DDX17 DDX18 DDX20 DDX21 DDX23 DDX24 DDX27 DDX28 DDX39B
DDX3X DDX42 DDX46 DDX47 DDX5 DDX50 DDX54 DDX56 DDX6 DECR1 DECR2 DGAT2L7P DGKE DGKG DGKH DGKZ DHCR24 DHRS2 DHX15 DHX16 DHX30 DHX36 DHX38 DHX57 DHX9
DIAPH1 DICER1 DIMT1 DIS3 DIS3L2 DKC1 DLAT DLD DLST DMD DNAAF4 DNAH1 DNAH3 DNAJA1 DNAJA2 DNAJA3 DNAJB1 DNAJB11 DNAJB2 DNAJB5 DNAJB6 DNAJC10 DNAJC13 DNAJC7 DNAJC9
DNM2 DNMT1 DNTTIP2 DOK1 DOK7 DOT1L DPF2 DPY30 DR1 DRAP1 DRG1 DSC2 DSG1 DSG4 DSP DUS3L DUT DYNC1H1 DYNC1LI1 DYNC2H1 EBNA1BP2 ECH1 EDC4 EED EEF1A1
EEF1A1P5 EEF1A2 EEF1B2 EEF1D EEF1E1 EEF1G EEF2 EFTUD2 EGFR EHHADH EIF2AK2 EIF2AK4 EIF2B4 EIF2S1 EIF2S2 EIF2S3 EIF3A EIF3B EIF3C EIF3D EIF3E EIF3F EIF3G EIF3H EIF3I
EIF3K EIF3L EIF3M EIF4A1 EIF4A3 EIF4B EIF4E EIF4G1 EIF4G2 EIF4H EIF5A EIF5A2 EIF5B EIF6 ELAVL1 ELF1 ELP4 EMD EMG1 EML4 ENO1 ENO2 EPB41 EPB41L1 EPB41L3
EPDR1 EPN1 EPPK1 EPRS1 EPS15 EPS15L1 ERBB2 ERCC6L2 ERH ERI1 ERLIN1 ERLIN2 ESD ESF1 ESRP2 ESYT1 ESYT2 ETF1 ETV5 EWSR1 EXOSC1 EXOSC10 EXOSC2 EXOSC3 EXOSC4
EXOSC5 EXOSC6 EXOSC8 EXOSC9 EZR F7 FAM120A FAM91A1 FAR1 FARSB FASN FASTKD2 FAU FBL FCF1 FGFBP1 FHOD1 FIP1L1 FLCN FLG2 FLNA FLNB FLNC FLOT1 FMR1
FN1 FNIP1 FOXK1 FOXK2 FSCN1 FTO FTSJ3 FUBP1 FUBP3 FUS FXR1 FYTTD1 G3BP1 G3BP2 GABARAP GABARAPL1 GABARAPL2 GALK1 GANAB GAPDH GAR1 GARS1 GART GCFC2 GCN1
GDF15 GEMIN2 GEMIN4 GEMIN5 GFAP GLA GLUD1 GM2A GMPPA GMPS GNAI3 GNB1L GNL2 GNL3 GOLGA7 GP1BB GPATCH4 GPC4 GPC6 GPI GPKOW GRB2 GRB7 GRPEL1 GRSF1
GRWD1 GSN GSTK1 GSTP1 GSTT1 GTF2B GTF2E1 GTF2I GTF3C1 GTF3C2 GTF3C3 GTF3C4 GTF3C5 GTPBP1 GTPBP10 GTPBP4 GUCY2F GUF1 GVINP1 GYG1 GYS1 H1-0 H1-1 H1-2 H1-3
H1-4 H1-5 H2AC1 H2AC12 H2AC13 H2AC14 H2AC19 H2AC20 H2AC21 H2AC25 H2AC4 H2AC6 H2AC7 H2AJ H2AX H2AZ2 H2BC1 H2BC11 H2BC12 H2BC12L H2BC13 H2BC14 H2BC15 H2BC17 H2BC18
H2BC21 H2BC26 H2BC3 H2BC5 H2BC7 H2BC9 H3-3A H3-4 H3C15 H3C2 H4C6 HACD3 HADHA HADHB HARS1 HARS2 HAT1 HAX1 HBA2 HBE1 HBG1 HBG2 HBZ HDAC1 HDAC11
HDAC2 HDAC9 HDGF HDLBP HEATR1 HEXIM1 HHIP HIP1 HIP1R HJURP HKDC1 HLA-A HLA-B HMGA1 HMGA2 HMGB1 HMGB2 HMGB3 HNF1A HNF4A HNRNPA0 HNRNPA1 HNRNPA2B1 HNRNPA3 HNRNPAB
HNRNPC HNRNPCL1 HNRNPD HNRNPDL HNRNPF HNRNPH1 HNRNPH2 HNRNPH3 HNRNPK HNRNPL HNRNPLL HNRNPM HNRNPR HNRNPU HNRNPUL1 HNRNPUL2 HP1BP3 HPRT1 HPSE HSD17B10 HSD17B12 HSD17B4 HSDL2 HSP90AA1 HSP90AA2P
HSP90AB1 HSP90B1 HSPA1B HSPA1L HSPA2 HSPA4 HSPA4L HSPA5 HSPA6 HSPA7 HSPA8 HSPA9 HSPB1 HSPD1 HSPE1 HSPH1 HTATSF1 HUWE1 HYOU1 IARS1 IFI16 IGF2BP1 IGF2BP2 IGF2BP3 IGF2R
IGHG1 IGHG2 IGHM IGKV1-5 IK IKZF1 IL7R ILF2 ILF3 IMP3 IMPDH2 INA INPPL1 INTS10 INTS13 INTS14 INTS15 IPO5 IPO7 IQGAP1 IQGAP2 IRGQ ISG20L2 IST1 ISY1
ITGA4 ITGA5 ITGB1 ITGB4 ITSN2 JUP KARS1 KBTBD6 KCNAB1 KCNH2 KCTD12 KCTD3 KDM1A KEAP1 KHDRBS1 KHSRP KIDINS220 KIF20B KIF2A KIF2C KIF3A KIFC1 KLF16 KNL1 KPNA2
KPNB1 KRI1 KRT1 KRT10 KRT13 KRT14 KRT16 KRT17 KRT18 KRT19 KRT2 KRT24 KRT3 KRT31 KRT33B KRT35 KRT4 KRT5 KRT6A KRT6B KRT6C KRT71 KRT75 KRT76 KRT77
KRT78 KRT8 KRT80 KRT82 KRT85 KRT9 KTN1 KYAT3 LAD1 LAMA5 LANCL1 LARP1 LARP4 LARS1 LAS1L LBR LDHA LDHB LEO1 LETM2 LGALS3BP LGALS7B LGMN LIG3 LIMA1
LIN28B LIN7A LIN7C LLGL1 LLGL2 LLPH LMNA LMNB1 LONP1 LRP11 LRPPRC LRRC15 LRRC47 LRRC59 LSG1 LSM1 LSM14A LSM14B LSM2 LSM3 LSM6 LSM7 LTV1 LUC7L LUC7L2
LUC7L3 LYAR LYPLA1 LYPLA2 LYZ MACF1 MACROD1 MACROH2A1 MAGED1 MAGT1 MAIP1 MAP1B MAP3K1 MAP3K14 MAP3K7 MAP4 MAP4K4 MAPK1 MAPRE1 MARCKS MARK2 MARS1 MATR3 MAZ MBNL1
MCCC1 MCCC2 MCM3 MCM4 MCM5 MCM6 MCM7 MDH2 MDM2 MDN1 ME2 MED1 MEMO1 MET METTL1 METTL16 METTL17 METTL18 MGME1 MGMT MICU1 MICU2 MIF MKI67 MLF2
MNDA MOB1A MOGS MORF4L2 MOV10 MPG MPHOSPH10 MPO MPP2 MPRIP MRM1 MRPL11 MRPL12 MRPL15 MRPL16 MRPL18 MRPL19 MRPL22 MRPL40 MRPL41 MRPL43 MRPL48 MRPL9 MRPS11 MRPS12
MRPS14 MRPS15 MRPS16 MRPS17 MRPS18B MRPS18C MRPS2 MRPS23 MRPS26 MRPS27 MRPS28 MRPS31 MRPS34 MRPS35 MRPS7 MRPS9 MRTO4 MSH2 MSH3 MSH6 MSI2 MSN MTDH MTFMT MTHFD1
MTPN MTREX MYBBP1A MYCBP2 MYH10 MYH9 MYL4 MYL6 MYO18A MYO1C MYOCD NAA10 NAA38 NACA NAP1L1 NAP1L4 NARS1 NARS2 NAT10 NAT8B NBR1 NCAPD3 NCBP1 NCOA7 NCOR2
NDUFA10 NDUFA2 NDUFS1 NEDD4 NEK9 NELFB NELFE NELL1 NFAT5 NFKB1 NIF3L1 NIP7 NIPSNAP1 NIPSNAP2 NKRF NKTR NME1 NME2 NMI NMT1 NOA1 NOC2L NOC3L NOC4L NOL7
NOLC1 NOM1 NONO NOP10 NOP14 NOP16 NOP2 NOP53 NOP56 NOP9 NPM1 NQO1 NSMAF NSUN2 NSUN4 NTPCR NUCLEOLIN NUDT1 NUDT16L1 NUDT21 NUFIP2 NUMA1 NUP133 NUP153 NUP155
NUP188 NUP205 NUP210 NUP214 NUP85 NUP88 NUP93 NUP98 NUSAP1 NXF1 OBI1 OGDH P4HA2 P4HB PABPC1 PABPC3 PABPC4 PABPN1 PACS1 PAICS PAIP1 PAIP2 PAK5 PARN PARP1
PARP2 PATL1 PAXBP1 PAXIP1 PBXIP1 PCBD1 PCBP1 PCBP2 PCCA PCCB PCMT1 PDCD11 PDCD6 PDCD6IP PDE4D PDHB PDIA3 PDIA6 PDXK PEBP1 PECR PEG10 PEG3 PES1 PFDN2
PFKFB3 PFKL PFKP PFN1 PFN2 PGAM2 PGAM5 PGD PGK1 PHB1 PHB2 PHC2 PHF5A PHGDH PHIP PHKA2 PHLDA1 PIAS1 PICALM PIK3C2A PIK3R2 PIN1 PIP PIP4K2A PKM
PKP1 PKP3 PLA1A PLCD3 PLEC PLK1 PLOD1 PLOD3 PLRG1 PLS3 PML PMVK PNKP PNN PNO1 PNPLA6 POF1B POFUT2 POLB POLD1 POLD3 POLDIP3 POLG POLG2 POLR1A
POLR1B POLR1C POLR1D POLR1E POLR1F POLR1G POLR2A POLR2B POLR2C POLR2D POLR2E POLR2H POLR2I POLR3A POLR3B POLR3C POLR3D POLR3E POLR3F POLR3H POLRMT POP1 POP4 POTEE POTEF
POTEKP POU2F1 PPA1 PPAN PPIA PPID PPIG PPIH PPIL1 PPIL4 PPM1A PPM1B PPP1CA PPP1CB PPP1CC PPP1R10 PPP1R12A PPP1R3A PPP2CA PPP2R1A PPP2R2B PPP3CB PPP6R1 PPP6R3 PPT1
PRDX1 PRDX2 PRDX3 PRDX4 PRDX6 PRH2 PRKAA1 PRKAG1 PRKCI PRKCZ PRKDC PRKRA PRMT1 PRMT5 PRP4K PRPF19 PRPF3 PRPF31 PRPF38B PRPF39 PRPF4 PRPF6 PRPF8 PRPH PRRC2C
PSIP1 PSMA1 PSMA3 PSMA4 PSMA5 PSMA6 PSMA7 PSMB1 PSMB2 PSMB5 PSMB6 PSMC2 PSMC3 PSMC4 PSMC5 PSMC6 PSMD12 PSMD13 PSMD2 PSMD3 PSMD9 PSME3 PSPC1 PTBP1 PTBP3
PTCD3 PTCH2 PTGES3 PTPN23 PTPRD PTPRF PTRH1 PTRH2 PUF60 PUM1 PUM3 PURA PUS1 PUS7 PWP1 PWP2 PYCR1 PYCR3 PYGL QARS QKI QPCT RAB11FIP5 RAB15 RAB1A
RAB33B RAB35 RAB39A RAB3GAP2 RAB5C RAB7A RAC1 RAC2 RACK1 RAD17 RAD50 RAE1 RALY RAMAC RAN RANBP1 RANBP2 RANBP6 RANGAP1 RAP2B RARS1 RARS2 RAVER1 RB1 RBBP4
RBBP6 RBM10 RBM12 RBM12B-AS1 RBM14 RBM15 RBM17 RBM19 RBM22 RBM25 RBM26 RBM27 RBM28 RBM3 RBM34 RBM39 RBM4 RBM42 RBM4B RBMS1 RBMX RBMXL2 RCBTB1 RCC1 RCC2
RCN1 RCN2 RCOR2 RDX RECQL REPIN1 RFC1 RFC2 RFC3 RFC4 RFC5 RGS3 RIF1 RING1 RNASE3 RNASEH1 RNF2 RNMT RO60 ROCK1 RPA1 RPA2 RPA3 RPF2 RPL10
RPL10A RPL10L RPL11 RPL12 RPL13 RPL13A RPL13AP3 RPL14 RPL15 RPL17 RPL18 RPL18A RPL19 RPL21 RPL22 RPL23 RPL23A RPL24 RPL26 RPL26L1 RPL27 RPL27A RPL28 RPL3 RPL30
RPL31 RPL32 RPL34 RPL35 RPL35A RPL36 RPL36A RPL36AL RPL37 RPL37A RPL38 RPL4 RPL5 RPL6 RPL7 RPL7A RPL7L1 RPL8 RPLP0 RPLP1 RPLP2 RPN1 RPN2 RPP30 RPP38
RPS10 RPS11 RPS12 RPS13 RPS14 RPS15 RPS15A RPS16 RPS17 RPS18 RPS19 RPS19BP1 RPS2 RPS20 RPS21 RPS23 RPS24 RPS25 RPS26 RPS26P11 RPS27 RPS28 RPS29 RPS3 RPS3A
RPS4X RPS4Y1 RPS4Y2 RPS5 RPS6 RPS7 RPS8 RPS9 RPSA RPTN RPUSD2 RPUSD3 RRP1 RRP12 RRP1B RRS1 RSL1D1 RTCA RTCB RTL9 RTRAF RUNX1 RUVBL1 RUVBL2 RXRB
S100A10 S100A11 S100A16 S100A7 S100A8 S100A9 SAFB2 SAG SAMHD1 SAR1B SARS1 SART1 SART3 SATB1 SCAP SCML2 SCYL2 SDAD1 SDC3 SDCBP SDHA SDHB SEC13 SEC16A SEC23A
SEC23B SEC24A SEC24B SEC24C SEC61B SEPTIN2 SEPTIN7 SEPTIN9 SERAC1 SERBP1 SERPINB13 SERPINB2 SERPINB3 SERPINB4 SERPINH1 SET SF1 SF3A1 SF3A2 SF3A3 SF3B1 SF3B2 SF3B3 SF3B4 SF3B5
SFN SFPQ SGPL1 SHMT2 SIRT7 SLC1A3 SLC25A3 SLC25A42 SLC25A5 SLC25A6 SLC27A2 SLC3A2 SLC7A5 SLIRP SLK SLTM SLX9 SMARCA4 SMARCA5 SMARCAL1 SMARCB1 SMARCC1 SMARCC2 SMC1A SMC3
SMC4 SMCHD1 SMN2 SMU1 SMURF2 SND1 SNRNP200 SNRNP27 SNRNP70 SNRPA SNRPA1 SNRPB SNRPB2 SNRPC SNRPD1 SNRPD2 SNRPD3 SNRPE SNRPF SNRPG SNU13 SNW1 SNX3 SON SOX15
SOX9 SPATS2L SPI1 SPIN1 SPIN3 SPINDOC SPRR1A SPRTN SPTAN1 SPTBN1 SQSTM1 SREK1 SRI SRP14 SRP9 SRPK1 SRPK2 SRPRA SRPRB SRRM2 SRRT SRSF1 SRSF10 SRSF11 SRSF2
SRSF3 SRSF4 SRSF5 SRSF6 SRSF7 SRSF9 SSB SSBP1 SSR1 SSR4 SSRP1 STAG1 STAT1 STAU1 STBD1 STIP1 STK38 STK38L STMN1 STRAP STRBP STXBP5 SUB1 SUGT1 SUPT16H
SUPT5H SUSD1 SUZ12 SYK SYMPK SYNCRIP SYNE1 SYNE2 TAB1 TAF15 TAGLN2 TARDBP TARS1 TARS2 TBC1D15 TBC1D2B TCEANC2 TCERG1 TCOF1 TCP1 TDRD5 TECR TEFM TENM3 TEX10
TF TFAM TFB2M TFG TFIP11 TFPI TFRC TGM1 TGM3 THAP11 THBS1 THOC6 THRAP3 THUMPD1 TIA1 TIAL1 TIMM13 TIMM50 TJP1 TJP2 TLN1 TMC1 TMED10 TMEM109 TMEM160
TMEM214 TMOD3 TMPO TNPO1 TNRC6B TOE1 TOMM34 TOP1 TOP2A TOP3A TOPAZ1 TOX4 TP53 TPI1 TPM3 TPM4 TPR TPX2 TRA2A TRAP1 TRIM21 TRIM25 TRIM28 TRIM29 TRIM45
TRIM56 TRMT112 TRMT2A TRMT6 TRMT61A TRPV4 TSLIG2 TSLIG3A TSLIG3B TSLIG3C TSN TSR1 TSR2 TTBK2 TTC27 TTC9C TTF2 TTLL12 TTN TUBA1A TUBA1B TUBA1C TUBA3C TUBA4A TUBA8
TUBB TUBB1 TUBB2A TUBB3 TUBB4A TUBB4B TUBB6 TUFM TUT4 TXN TYMS U2AF1 U2AF2 U2SURP UBA5 UBA52 UBAP2L UBB UBC UBE2M UBE2NL UBE2O UBR4 UBR5 UCK2
UFL1 UHRF1 ULK2 UNC80 UPF1 USP10 USP24 USP39 USP7 UTP14A UTP18 UTP23 UTP3 UTP4 UTP6 VAMP8 VAPA VARS1 VCAM1 VCP VDAC2 VIM VPS13A VPS26A VPS35
VSIG8 VTA1 VTN WBP2 WDFY3 WDR11 WDR26 WDR33 WDR36 WDR45B WDR5 WDR62 WDR74 WDR77 WEE1 WRNIP1 XAB2 XBP1 XPA XPO1 XPO5 XPOT XRCC1 XRCC5 XRCC6
XRN2 YAE1 YARS1 YARS2 YBX1 YBX2 YBX3 YES1 YLPM1 YTHDC2 YTHDF1 YTHDF2 YTHDF3 YWHAB YWHAE YWHAG YWHAH YWHAQ YWHAZ ZC2HC1A ZC3H11A ZC3H14 ZC3H15 ZC3H4 ZC3HAV1
ZC3HAV1L ZCCHC3 ZCCHC8 ZFP91 ZFR ZFTRAF1 ZMYM2 ZMYM4 ZNF326 ZNF33A ZNF33B ZNF346 ZNF510 ZNF638 ZNF787 ZRANB2 ZYX

Link: http://www.ncbi.nlm.nih.gov/gene/8971
